GO term: phosphatidylinositol phosphate phosphatase activity
Species: Macaca mulatta
Database: Gene Ontology annotations
Description: Catalysis of the reaction: phosphatidylinositol phosphate(n) + H2O = phosphatidylinositol phosphate(n-1) + phosphate. This reaction is the removal of a phosphate group from a phosphatidylinositol phosphate.
Identifier: GO:0052866
Synonyms: phosphoinositide phosphatase activity
Parent terms: is a phosphatase activity
Child terms with annotated genes: phosphatidylinositol bisphosphate phosphatase activity (23); phosphatidylinositol trisphosphate phosphatase activity (13); phosphatidylinositol phosphate 5-phosphatase activity (13); phosphatidylinositol phosphate 4-phosphatase activity (7); phosphatidylinositol monophosphate phosphatase activity (14)
Aspect: molecular function
Evidence codes: IEA electronic annotation

Genes annotated directly: enables, IEA (4):
SYNJ1, MTMR1, MTMR2, MTMR7

Further genes annotated to more specific terms (25):
MTMR4, MTM1, INPPL1, SYNJ2, PTEN, INPP4A, MTMR14, MTMR8, INPP5J, INPP5B, INPP5K, INPP5F, PTPMT1, INPP5D, FIG4, INPP4B, OCRL, PIP4P1, PIP4P2, MTMR3, SACM1L, INPP5E, LOC694255, MTMR6, PTPRQ
